Compound: PMID19788238C66
Species: Homo sapiens
Database: Probes & Drugs

Targets (14):
- ABL1 (ABL proto-oncogene 1, non-receptor tyrosine kinase): biochemical pActivity 9.04
- EPHA3 (EPH receptor A3): inhibitor; biochemical pActivity 7.4
- EPHB1 (EPH receptor B1): inhibitor; biochemical pActivity 8.96
- EPHB3 (EPH receptor B3): inhibitor; biochemical pActivity 7.82
- EPHA7 (EPH receptor A7): inhibitor; biochemical pActivity 5.95
- EPHA2 (EPH receptor A2): inhibitor; biochemical pActivity 8.64
- EPHA4 (EPH receptor A4): inhibitor; biochemical pActivity 8.48
- LCK (LCK proto-oncogene, Src family tyrosine kinase): biochemical pActivity 8.89
- EPHB4 (EPH receptor B4): inhibitor; biochemical pActivity 8.8; cellular pActivity 6.89
- EPHA5 (EPH receptor A5): inhibitor; biochemical pActivity 8.52
- EPHB2 (EPH receptor B2): inhibitor; biochemical pActivity 8.92
- EPHA8 (EPH receptor A8): inhibitor; biochemical pActivity 8.35
- EPHA1 (EPH receptor A1): inhibitor; biochemical pActivity 8.54
- SRC (SRC proto-oncogene, non-receptor tyrosine kinase): biochemical pActivity 8.94
